# negative regulation of natural killer cell mediated cytotoxicity directed against tumor cell target

Organism: Mus musculus
Source: Gene Ontology annotations
Aspect: biological process
Evidence codes: IEA electronic annotation; IMP mutant phenotype; ISO sequence orthology

Any process that stops, prevents, or reduces the frequency, rate, or extent of natural killer cell mediated cytotoxicity directed against tumor cell target.

Genes annotated directly (4):
- Ceacam1 (CEA cell adhesion molecule 1): involved in, IMP PMID:23696226; ISO
- Tgfb1 (transforming growth factor, beta 1): involved in, IEA; ISO
- Klre1 (killer cell lectin-like receptor family E member 1): involved in, ISO; IEA
- Havcr2 (hepatitis A virus cellular receptor 2): involved in, IMP PMID:22842346

Identifier: GO:0002859
Synonyms: down regulation of natural killer cell mediated cytotoxicity directed against tumor cell target; down-regulation of natural killer cell mediated cytotoxicity directed against tumor cell target; downregulation of natural killer cell mediated cytotoxicity directed against tumor cell target
Parent terms: is a negative regulation of natural killer cell mediated immune response to tumor cell; is a regulation of natural killer cell mediated cytotoxicity directed against tumor cell target; is a negative regulation of natural killer cell mediated cytotoxicity
Regulates: negatively regulates natural killer cell mediated cytotoxicity directed against tumor cell target
